Organism: Homo sapiens
Source: Harmonizome dataset DISEASES Text-mining Gene-Disease Association Evidence Scores
Set type: disease
Association: gene-disease associations from automated text-mining of biomedical literature
Measurement: association by text-mining

Genes (83):
SEPTIN3, TKTL2, DPP4, RECK, LARS2, TKTL1, KLRC4, DHRS3, PCSK9, UGT8, GALNT1, GNAT1, MTA1, SV2A, TLE5, PDE5A, IL17RA, PTCH1, TKT, B4GALT1, BMX, GIP, LTF, CYP3A4, SGPL1,
KLRC2, DLC1, PSAT1, GJC1, ZMYND10, APOB, RPS6KA5, DCLRE1C, GLP1R, ADAMTS2, THPO, CD79A, PHGDH, TIAM1, DHODH, EFNB2, RASSF1, KLRC1, SELENBP1, KLRD1, MAP3K5, VEGFC, FOXC1, CDH1, GCG,
CTNND1, LDHB, CABIN1, CARS1, ASS1, CRP, FLT4, INS, ZEB2, IL6R, VEGFA, TUBA1A, IL4R, EPHA2, TNFRSF1B, GOT1, LYVE1, DICER1, EPO, CD34, CREM, GOT2, CD4, HIF1A, REN,
ZEB1, AREG, GRM5, CD58, JAK3, CTLA4, PDLIM7, EDNRB

Gene list: nasopharyngitis
A nasopharyngeal disease which involves inflammation of the nasal passages and upper part of the pharynx. (Human Disease Ontology, DOID_10460)
